Organism: Mus musculus (genes given as human orthologs)
Source: Harmonizome dataset Allen Brain Atlas Adult Mouse Brain Tissue Gene Expression Profiles
Set type: tissue
Association: gene-tissue associations by differential expression of gene across tissues
Measurement: gene expression by in situ hybridization

High expression (747):
IL36R, SYT6, SNX31, NIPAL2, DOCK2, ZNF667, OPRK1, FMO5, TRIM55, ANKRD27, EBNA1BP2, SEMA4D, ZC3H12D, SPATA19, FGF2, TMEM86A, FAM53A, PNOC, PEX7, SASH3, GALNT5, STX11, NPL, SYCE1, SLC40A1,
HTR7, APOBEC4, GNAI2, CENPH, TRPM5, HAUS6, DSCAM, ALOX15, TAC3, CAND1, RNF133, CES4A, GOLGA4, KRT6B, THNSL2, SACK1B, ARMC2, VN1R4, KMT2B, RBM12, MB, PLAUR, RAB27B, RBBP9, CD209,
IL36A, TMEM229A, ALDH1B1, SETD1A, MSLN, MYO1A, SH3GL3, WNT3A, LHFPL4, ZNF655, BUB1B, IBA57, CHD9, FREY1, RGS17, FPGS, PHKA1, TXNDC2, PARP2, SLC30A5, CFDP1, FEN1, FOXM1, TMED5, TMEM179,
NUP205, SEC61A2, ZNF217, SELENBP1, UPK3BL1, LENG9, RLIM, TAB3, OR5A1, MRGPRD, ZMYM6, MSL3, ABHD17A, OSCP1, ESR1, BTG4, TIMP2, CATSPER3, TSC2, HMGXB3, CCNB3, SPINDOC, SOFU1, WDR11, ARHGAP30,
ZFP64, STK25, GLI3, OR51A7, ABCD1, SHBG, SLC12A1, SNAI3, ATXN10, BCCIP, TBC1D16, DPY19L2, GRIK1, SHROOM2, UBL4B, SGO1, ERBB4, ZNF250, SYNE4, DDX52, CEACAM20, CPLANE2, SCN5A, PPM1M, TNFSF18,
PCCA, EBF2, TMED1, KRTCAP3, ADH5, NT5C1B, MIEF2, GLYR1, MSX2, POLR3B, LOC101929469, TNFRSF13C, ZSWIM5, SRSF1, SMYD1, SFXN1, TAF1A, SEMA3C, ZNF773, CLCF1, ANKRD45, PEX12, ZBTB14, GABRG1, DOCK6,
MYG1, DBR1, PARD6A, DENND2C, PPAN, CHRNA10, GPR62, HMBS, ESR2, PHLPP2, NRP1, COASY, RTL1, MARVELD2, SPMIP10, JMY, LOC728637, TSGA13, R3HDML, COP1, XPA, ENY2, ALDH3A1, ECEL1, PABPN1,
ARMC12, GTF3C6, RBM27, LTA4H, PKDREJ, LRIF1, SLC28A3, EEF1B2, UCN3, ODAD3, NFATC3, AP4M1, HOXB9, SLC15A4, EXOC7, ACTRT2, DOP1A, NR2E1, FAM120C, HDGFL3, ERBIN, GGA2, N4BP1, TRO, NKG7,
DHX57, ABCB7, IQCE, MYL2, SLC32A1, GPR19, MOB1A, JADE3, BACC1, OTOF, SORCS3, FGFRL1, BLOC1S6, GGCX, NPFF, HACL1, MLANA, CSF1, PHF14, GPR55, SACK1C, L3MBTL1, PCDH18, CYP4A22, PIERCE2,
SH2D3C, SLC11A1, ECE2, LRRC52, TRIAP1, PDGFRA, BAIAP2L2, TMEM215, EHF, GPC3, ANKRD1, NUSAP1, GPR22, PIERCE1, TEX56P, MTRF1L, GALR2, FDX1, UBA1, PDZRN4, ADCY6, AHRR, FSTL5, SET, SEC22A,
POLR1F, NUP37, MFSD2A, SCML4, FOXS1, IL10, COPG2, OMD, AAMP, PTCHD3, ADAM32, PDS5B, ZNF383, ALG10, CADPS2, FAM110A, COL22A1, TCP1, MST1, CYP11A1, UFL1, EXOC3L4, DICER1, NR2F1, RRS1,
C1GALT1C1, GKN1, RINL, NAA25, HINT3, FAM227B, RXFP2, TM7SF2, DMRT1, FCRL5, RBPMS, KBTBD12, NENF, CATSPERG, VWC2, ADAM17, SLFN5, OXTR, GPR101, IGF1, SMNDC1, PRMT1, PROM1, SLC26A3, CHIC2,
SPATA16, CAPN6, AUNIP, RAB31, BCAP29, CRB1, HSF2BP, XPR1, CA13, S1PR3, PCDH11X, IFI16, CDK18, RRAGA, KLHL5, CLK3, FBXO10, CCDC9B, CHMP6, TSSK2, SYTL4, RNPEP, RALBP1, MIXL1, TXNDC5,
CTNNB1, RXFP3, SLC28A1, CACNA1D, GRPR, RYBP, FAM221B, ESYT3, ALK, ZNF189, AK1, TSR2, GP1BB, CRH, OR52B4, RFTN2, HNRNPH3, PLIN1, ZBTB33, MAP2K3, TLR8, TPPP2, MICOS10, GALR1, HAL,
CTC1, GABRR2, PTPN23, CD53, TFAP2E, C4orf17, CYP17A1, PPP2R1B, GOLGA7, IER3IP1, ACP7, GSTM3, ARHGAP4, MTHFD1, HIRIP3, SLA2, U2SURP, GABRB1, EPM2AIP1, CD79B, ZBTB25, FYB2, CDC27, FNBP4, ADGRG1,
PARVB, LSM10, RFC1, PKIA, MRPL38, GSTO1, RARRES1, MC4R, TMEM35A, CD300C, WDR45B, SLC22A1, ATP8A1, ARVCF, TENT5A, LIN7C, TPGS2, DLX6, DTX4, LTO1, ACTBL2, TXNRD3, TMPRSS15, GNG2, SCN4A,
PAQR5, CFAP410, GDPD2, ZBTB49, UGT3A1, ALDH3B1, SYCE3, SRSF3, EED, CD163, CMTR1, ASCL1, SRPX, ERCC4, SAA2-SAA4, LYPD3, GPR50, UROS, ITGA2B, SNX18, PCDH8, ADGRL3, COLEC11, SLC35F4, RSBN1L,
PIANP, SRSF10, C16orf54, SRD5A2, ADAMTS5, CPSF4, RESP18, KCNK18, TM9SF2, C1orf162, MYNN, INTS2, TEX46, AR, CRYGD, NLRC5, BTN2A2, CUTC, ARID3A, COL25A1, PTGFR, DOCK10, PRKAR2A, PLAGL1, PTPRG,
YBX2, PLEKHA3, HOXD4, SQOR, RPF2, TMCO5A, ZNF205, CEP170, NOXA1, IFT74, TECRL, PAK3, SLC1A4, CEP68, TMEFF2, MYO3A, NT5DC1, CHKA, NEDD8, KAT14, PKP1, DSG4, AGER, ARHGEF16, MORN2,
USP50, EXOSC6, PLCD3, APLN, RPS3, DEPDC7, PTGES, CHRNA9, PTGS1, NAP1L5, RBM17, GUCY2C, FOXF1, CCT6A, KCNK16, PUS7, GAD2, TMEM59L, SNRNP35, LHX6, PNCK, RIMKLB, PLA2G4F, SPCS2, TTC7A,
PAFAH1B2, SAP18, HSBP1, EDAR, ANKK1, SFMBT1, IL1RAPL2, IL18RAP, XPO1, HAP1, SOX4, KLHL11, RWDD2A, TXNL4A, POLE, GPR17, F8, CDH4, POF1B, NINJ2, MARCHF7, CDC50B, SLC43A3, SPMIP5, BRME1,
MRPL36, THOP1, PGRMC1, G3BP2, HSPE1, ABCC6, NEUROG3, KAZN, TTC3, ASB7, POFUT1, USPL1, EBP, HUS1B, PRKG1, RGS2, EEIG1, PDE1C, CD99L2, EZR, MTTP, ATF7, MRE11, MRM2, NEIL2,
THOC2, WFDC8, NCAPG2, CIB2, MOXD1, FFAR3, LGALS2, TINAG, GHR, ADAMTS18, TM7SF3, RPAP1, POPDC3, NPHP1, ZMYND15, SPOUT1, C4orf46, RPL7L1, C16orf78, IL7R, CTPS1, ZSCAN12, FRMD8, CDC42EP4, GTF3A,
NOL8, LSM12, RPS15, MED16, CRABP1, PCNP, MRPL1, LMLN, SIM2, EIF3M, RCN1, SLC17A8, CD300LG, MRNIP, PPIH, SERINC4, TCF21, TMEM266, YDJC, NLRP6, NELL1, FANCL, MAGOHB, MAP3K1, YIPF5,
GPBP1L1, FNIP2, NUP160, ZNF658, PRKAR1B, PLXNB3, MPZL1, AVP, TAOK3, TMC3, BMAL2, MARCHF3, PNMA8B, NR2F2, NTAN1, MPL, TRIM24, KCTD11, TICAM1, CNNM3, GABRA3, MACO1, OR4K5, GPRASP3, GATA1,
SYT10, BTNL2, SHKBP1, HES5, C1orf174, NDP, SPIDR, CDC25A, ZFP82, SLC9A6, CPA4, DAAM1, CIAO2A, AFG2A, SPINK5, ZNF25, MAPK8IP2, ZNF276, ALX3, PGR, TTC27, CFAP300, NAT10, RBM5, COQ8B,
HSD17B6, RPS6KA2, ARHGAP19, FUBP1, MGAM, RAD54B, GALNT2, MRGBP, NPHP3, SGCG, PIGS, GFRA1, NSG2, IL15RA, GPR132, RHBDD2, ZNF407, RIPK3, LCK, CARF, CPT1B, SNU13, CBX5, OR10W1, ZNF704,
RCOR1, P2RY1, C4orf33, ERGIC2, NEO1, TRIP6, CWC25, GADL1, ZNF689, RERG, ASB15, RNF169, TTLL9, ISYNA1, MVK, SH3PXD2A, DNTTIP1, RPS21, ZFP36, TBC1D13, ATG2B, GRID1, ARHGEF26, CRIM1, GTSF1,
ICA1L, ZNF483, CZIB, INTS14, THSD7B, FGFBP1, NCAM1, BTLA, EIF4A1, MAPT, SHC2, CCNL1, CASP6, ANKAR, KEL, HPRT1, RABGAP1L, HSD11B1, OOEP, GPER1, EPHX2, REG4, PLCE1, ALG5, KDELR2,
TLR9, EDNRA, CIDEA, CLK1, INSYN2A, SH3KBP1, RNASEK, NANOS3, SLIRP, ITGAM, CST6, ARX, MTOR, LIPT1, CFAP90, FBXL4, ALDOB, IKZF2, ALG6, STK26, ADAD2, CLEC1A

Low expression (574):
MSANTD1, ASB12, ALG1, SOCS4, HOXC4, ABHD16B, KDM8, C1R, ADGRF2P, TAAR2, PACSIN3, NLRP2, THAP1, TARM1, OR1J1, CMTM2, C8B, PRDX4, ZNF471, BMP5, KIAA0825, C18orf54, ADAMTS20, RBIS, SH2D4A,
TANC1, CWF19L2, ADAM18, VGLL4, MED22, ENDOV, TADA2A, GML, MEX3A, TMEM139, FBXO5, MRPL11, COQ9, TADA1, RABL3, IQCK, MUCL3, KRT73, CD164L2, C2orf76, ZFP69, YAE1, MORN5, PIGB, PIN1,
SPATA20, URB2, H2BC7, DMRTB1, CCDC39, NUP54, WASHC5, LRRC14B, ADGRA2, S100A9, GOLPH3L, CLN3, RNF185, LPAR3, PCDHGB7, ADAT2, RAB32, NAA20, CLYBL, PIPOX, NRAS, XRCC2, RMDN2, GPCPD1, COX16,
PADI1, CNTF, MCM9, NME8, FAM110D, TTC23L, MAD2L1BP, CDYL2, COQ6, LSMEM1, GAB3, MIDEAS, SELENOI, ZIC2, DMRTC2, USP51, YTHDF1, CIB3, GZMA, PGGT1B, GDF10, C12orf42, WIZ, KLHL42, COL5A3,
SLC25A46, PARP4, CLEC4F, AFF1, GLMP, CENPQ, MYADM, IFT54, TMEM60, SNX11, SLC25A20, MBD2, GPRC6A, NOTUM, TRIB1, DNAJA1, NOL10, PRSS38, PLAC1, HIF1AN, DCX, TMEM52B, IL11RA, CACNB4, RBL2,
DNASE1, TRMT9B, USP36, PTGIS, CCDC89, DOCK3, DCAF4, PCSK2, SPICE1, RASL12, HSPB6, CHCT1, MREG, SNAP23, ZNF382, DENND3, OSTN, OTOG, KANK4, NKPD1, PRRG4, TRIM10, RBP4, MINDY3, ZNF585A,
AOC2, PIP4P2, TNK1, KLHL27, HEBP2, CD34, ANXA11, TMEM101, PACRG, DAB2IP, PARP14, PEX11A, ZMIZ1, EHMT2, INO80D, SLC5A6, KIF13B, ZNF559-ZNF177, ANAPC13, TMEM205, NRN1L, DDX20, COX11, HEMK1, SLC25A5,
NAPSA, CEP192, CFAP119, TTBK1, REX1BD, MOB3A, NUDT5, INVS, ARHGEF37, DTWD1, ZC3HAV1L, ZBTB42, TICAM2, FBLN7, SNRNP200, FMO4, MAP2K2, RIGI, RP1, PCDHA2, SLC30A3, UAP1L1, PGF, MAGEB5, USP44,
DHPS, MBD1, KIF1C, CDS1, KATNB1, IL4I1, SPRED2, B3GALT4, TBX10, GGT1, KCNE2, SLC35F6, MCRS1, DUOX1, MROH6, B3GNT7, ELL2, PODN, ANKMY1, CNKSR2, ANKRD12, ZFP90, SH2D1A, BDKRB1, COG4,
HNRNPF, NFIC, CYP39A1, TFDP2, VNN1, HAS3, FRAT2, ZBTB48, RTP2, CTSE, ARAP1, C3, NLRP4, STK3, MATCAP1, PPARG, UCP2, FOXO4, CKMT2, EPG5, VMP1, APLNR, NFAM1, ZNF827, UTP14A,
RNF223, KPNA1, PSENEN, DARS1, NOD2, NLRP5, CHRNA5, HES2, CD177, GALNT9, CBLC, MEOX1, COL27A1, ABRAXAS1, TMEM221, TMCC2, TWF2, UBQLN3, PTGDR2, RPGRIP1, LIM2, CHEK2, EIF2B4, PDHX, RAB2B,
NUP133, HSD17B7, TRMT44, LTB, KLF11, GNMT, LAMTOR3, PIGX, ZNF175, PHF24, HAPLN2, ACADVL, LAPTM4A, TCAF2, SLU7, PSMB3, LPXN, RAB10, POLR1B, LIPN, ABHD6, BBOF1, ARHGAP9, RBBP8, PP2D1,
TEX261, RIMS1, ACTC1, TMEM82, ADORA2B, CXXC5, OSGIN1, SPHK2, ZNF48, SLC43A1, LDLRAD4, EXOC4, PELI2, FUNDC1, PHPT1, MKNK2, HMGCLL1, IGFN1, STEAP1, SLC35C1, VSIG8, UTP3, KANK2, CEP57, SMYD4,
SULT2B1, CLDND1, CFAP43, PTX4, TADA2B, RHOH, NR1D1, PRELP, TCIM, ABCD2, SINHCAF, BIRC7, OR4E2, ZSCAN30, ATP6V0D2, TMPRSS6, PRSS56, MEP1A, TEX55, ARHGAP32, RUVBL1, LIAS, CD14, PAN2, TEDC2,
TRPV4, GRAMD2A, SRP68, FGF5, CLK2, TNFRSF25, ATL3, NSMCE1, PLPPR1, FSIP1, PIH1D1, INCENP, GPR119, ITGA7, IMPA2, CKLF, ZNF24, SERPINB9, ZSWIM7, ELOC, ZNF622, ZRANB3, LRRIQ3, LIAT1, GAS1,
MAPK10, TRAF3IP3, LEPR, RAB34, STAP2, RDH5, PPIA, TRIM29, PSD4, SLC9A1, PSME3, MYOM2, RTN4RL2, TAX1BP1, CD96, HSPBAP1, ADAMTS10, PAQR3, OGFOD2, HSH2D, AOX1, SLAMF9, DCAF5, MPZL2, SLCO4A1,
SACK1H, TMF1, PIGG, GJA8, PPM1B, TMEM184C, RHOJ, SLC22A16, TNFSF4, HMGCL, DIABLO, CCR1, KLB, APBB1, UVSSA, ST3GAL3, CCNO, CLEC12B, LAMC2, WWP1, MBD4, SCNN1A, SCEL, ACSS3, TPT1,
TMEM87A, PARPBP, UBXN2A, LRP12, ANKRD33B, PPM1L, GSTM4, GLE1, PEX16, TSLIG1, INPP4A, GLRX, TXLNA, C5AR1, SH3TC1, TFAP2B, TTR, HPGD, CSHL1, PATJ, MELTF, PLEKHG6, PARP10, GTF2E1, STOML2,
AP5S1, CRISP1, OR51S1, MRPL47, UBXN1, ZNF519, CA5A, SERF2, PDP1, NRN1, TREML1, EIF2AK1, GINS4, OVOS2P, DHRS7, CCDC157, IKBKB, NMNAT1, TG, CEP295, ELOVL3, NOP10, AGTPBP1, PTRH1, EML4,
ASPH, DENND4C, OXNAD1, C17orf67, CADM2, TBC1D12, ZFAND2B, BUB1, UCHL5, IQUB, NEXN, CD19, MICU1, HYAL3, ATP6V1G1, MLXIPL, BEST2, NTNG2, ASF1A, DRAM2, DDAH2, HAUS1, ENO1, KIAA1614, CHERP,
PDPN, TMEM44, STK35, NAA50, STON2, NFATC4, TUBD1, PIR, TCF23, RAB20, RENBP, DDX4, DRC11, FZD9, SLC7A8, SHISA4, CRPPA, RB1CC1, TGS1, YIF1A, FMR1, SIAH2, GLB1, ZNF420, PKD1L2,
MOB4, NAALADL2, SERPIND1, TAF13, CNOT9, ST3GAL5, ERF, FAIM, ZNF438, TBC1D15, ROCK1, STAB2, C12orf60, FAM124B, TBC1D7, BTBD9, RPA2, MCOLN2, COA4, NKAP, TRIB3, GBF1, TMEM169, ACTL9, IL1R2,
SLC17A7, SULT6B1, C1QTNF9B, SHANK2, MAB21L3, CNST, TNFSF13B, COG6, SUCNR1, TMEM80, MINDY1, BDKRB2, INA, GZMH, PHLDA2, EFR3A, SLC27A5, SMTN, PSMD7, MICU3, TDRD9, WRAP53, ARSA, NAT9

Gene list: Bed nuclei of the stria terminalis, posterior division, transverse nucleus
